Organism: Homo sapiens
Source: miEAA, miRPathDB WikiPathways mature

microRNAs (25):
hsa-miR-593-5p hsa-miR-300 hsa-miR-203a-3p hsa-miR-138-5p hsa-miR-182-5p hsa-miR-421 hsa-miR-208a-3p hsa-miR-135a-5p hsa-let-7f-2-3p hsa-miR-33a-5p hsa-miR-1277-5p hsa-miR-452-5p hsa-miR-1185-2-3p hsa-miR-27b-3p hsa-miR-208b-3p hsa-miR-499a-5p hsa-miR-466 hsa-miR-98-5p hsa-miR-33b-5p hsa-miR-433-3p hsa-miR-98-3p hsa-miR-200b-3p hsa-miR-1185-1-3p hsa-miR-27a-3p hsa-miR-223-3p

microRNA set: Transcription factor regulation in adipogenesis
